glycogen biosynthetic process
Gallus gallus, Gene Ontology annotations

The chemical reactions and pathways resulting in the formation of glycogen, a polydisperse, highly branched glucan composed of chains of D-glucose residues.

Identifier: GO:0005978
Synonyms: glycogen anabolism; glycogen biosynthesis; glycogen formation; glycogen synthesis
Parent terms: is a glycogen metabolic process; is a glucan biosynthetic process
Aspect: biological process
Evidence codes: IBA biological aspect of ancestor; IEA electronic annotation

Genes annotated directly (2):
- GBE1 (1,4-alpha-glucan branching enzyme 1): involved in, IEA; IBA
- GYS2 (glycogen synthase 2): involved in, IEA; IBA

Genes annotated directly: involved in, IEA (9):
NR1D1, UGP2, GINS4, PPP1R3C, GYG1, NHLRC1, AGL, EPM2A, GYG2
